Organism: Homo sapiens
Source: ChEA3 tissue library, retina
Content: genes co-expressed with the factor in samples of this tissue

Co-expressed genes (300):
NKX3-2 TMEM233 VPS26A SFRP1 PCNPP3 CPA3 ERLIN1 RP11-1070B7.2 AMIGO2 CGB8 CDC42EP3 IFNWP19 ANXA2 STEAP1B C12orf75 HTATSF1P2 NMT2 CFAP45 STEAP1 CMKLR2 ATP8B1 SDC1 FOSL1 INHBA PHLDA1
C1QTNF2 RP11-373E16.1 IGKV1OR-2 XKR3 SLC26A4 S100A16 HSF2BP CTB-60B18.15 TMEM71 MLPH NKX2-5 ANKRD1 WSB2 RP11-864G5.1 NRGN GLIPR1 ARL4C IFNE MSRB3 CCBE1 MT1E STC2 GLTP BMAL2 MYOF
FLOT1 UCN2 SLC20A1 CBR3 CORO1C IFNA1 ARTN FOXM1 SH2B3 PHLDA2 ADAMTSL1 RP11-564P9.1 NHERF2 MAMSTR NRP1 PSMD4P1 AXL CALHM2 RAP1BP1 KCNIP3 TLR4 EVI2A SHOX2 RUNX2 TOMM34
ADK ANO10 RP11-686D22.3 FMNL1 SH3BP4 PLEKHN1 WNT5B MMP2 DYSF YY2 DNMBP VCL FHL2 MME LPCAT2 CTB-60B18.6 DLG1 CFL1 AC010878.3 TFDP1 CST2 COL13A1 KCTD4 ANTXR2 FOXC2
CREB3L2 GPR176 VEGFC TULP3 CSPG4 CUL4B LRRC8E NPM1P9 MT2A GCNT1 ARHGAP18 NMI TRAM2 GSTO1 TWIST2 MEMO1P1 RRS1 EMP3 PCDHGA11 CBFB RP11-529A4.4 TPM4 GLIS1 FAM167A FOXD1
SH3RF1 STAT6 UGDH DCBLD1 CCDC190 TMEM158 UGCG SLC25A3 SH2D1B NR2F1 HOXB9 ACTR2 FRMD6 RECQL CMTM6 RASA3 ADGRL4 ALG1L6P ABC13-48559800H2.1 SERINC2 STEAP3 NT5E LIMS1 CGB2 BAG3
KIFBP ITGA5 TAF13 CBLN3 PABPC4 CKLF-CMTM1 TMEM171 EIF2AK4 ASB1 CITED2 CEP55 RP11-443P15.2 RAB27B PDCD1LG2 MYLK2 EDEM1 SZRD1 ANXA1 HYI MYL6 ITGB1 RALB SRSF9P1 AGTR1 AOX1
EIF5A2 DMRT3 STBD1 AL022067.1 RGS4 ANXA7 KLHL4 RIN1 CCNJL NIBAN2 GBP3 REEP3 CAPN2 RP11-201K10.3 DRAP1 TMEM255B FAH HERC4 ITPKA PLAC1 CATSPERQ TAX1BP3 BAX GAR1 FST
VAMP5 RP11-598D12.4 LGALS1 KLF2 STK17A XKRX FOXA1 RP11-100G15.7 PSMD2 KRTAP1-5 SYNC IL1RAPL1 NLRP10 MTX1LP GAS6 SEPTIN10 GJD3 WNT3 PCED1B GNAI2 RPS6KA2 SPAG1 RP11-686D22.7 CIMAP1D S100A3
SIX1 CPOX FHOD1 NAT1 TGFB1I1 IFIT3 ECI2 RP11-350J20.9 LIMA1 VEPH1 AC009238.8 SRPX LMNA DHX40P1 PDLIM1P4 ELK3 KCTD10 NR2F2 MGST1 RP11-114H23.3 ENTPD7 YWHABP2 RAD21L1 IKBKE RPL29P19
MAT1A TNS2 SPOCK1 ACTR3 TAGLN2 CAV1 SERPINB8 PRSS23 HEXIM1 VIM MBNL1 SLC22A4 NACC1 PLS3 IL1B CCR7 KRT10 GLRX3 ULBP2 RPS9P1 SYCE2 RP11-75L1.2 NETO2 ATP5MC1P4 PALM2AKAP2
POGLUT3 CMTM7 IGFBP6 YES1 KCNN4 SYNJ2 CLMP WBP1LP2 ACTN4 RHBDF1 RAB10 RHOA PLA2G12AP1 RARG FAABTP MGAT5B RP1-199J3.5 PTPN22 C11orf68 MZT1 AC009237.17 AC009238.7 LOC440461 PMS2P10 STX2

Transcription factor: ALX1 (ALX homeobox 1)
